Regulator (lncRNA or gene): ARAP1-AS1 (ARAP1 antisense RNA 1)
Species: Homo sapiens
Database: LncTarD

Positively regulated targets (1):
- NOTCH2 (notch receptor 2): Urinary bladder cancer, ceRNA(miR-4735-3p), cancer progression(+); PMID 30404578
